# mmu-miR-1898

Organism: Mus musculus
Source: Enrichr library TargetScan microRNA 2017
Set type: predicted targets of a microRNA
Resource: http://www.targetscan.org/

Genes (1668):
Pdk4, Casc3, Ptgs1, Slc35a4, Atp8b4, Syngr3, Cyb561d1, Hapln1, Ikbke, Atp1b2, Nanos1, Cimap1c, Ndrg3, Lrrfip1, Stxbp5l, Acsl5, Arrb1, Dcc, Lhx3, CNTNAP5, Kctd5, Foxp4, Ccne1, Nos3, Epas1, Hlf,
Fam199x, Brpf3, Tmem45a, Chst1, Arhgap28, Atg3, Sorcs1, Ube2d3, Vash1, Sec22b, Aqp2, Mitf, Ranbp10, Casq2, Msn, Myo5b, Fga, Zxdc, SLC2A14, Dbnl, Ttyh3, Pafah1b2, Stc2, Ankrd28, Thbs2,
Cul2, Per2, Mgam, Fnbp4, Lhpp, Celf2, Arl14ep, Nsmf, Tmem218, Alkbh5, Man1c1, Pxn, Tbc1d24, Tmem41b, Ctdspl, Itk, Onecut2, Slc14a1, Psap, Afg2a, Cyb5d1, Atxn7l3b, Nsl1, Pcmt1, Rfx6,
Magea5, Snx13, Crim1, Psmc2, Prmt5, Wwc2, Shisa5, Stard13, Asb6, Jph3, Emilin1, Srxn1, Atxn7l3, Med8, Aak1, Cd46, Ids, Vps4b, Lamc1, Plscr3, Lrch1, Ago1, Chic1, Arhgap31, Asf1a,
Lsamp, Tmbim6, Mtmr12, Nucks1, Asic1, Aifm3, Cdcp1, Fam169a, Fn3krp, Nckipsd, Tbx18, Ap4e1, Gtpbp4, Cd44, Ush1g, Wipf2, Vps26a, Rbfa, Vgll3, KRTAP10-7, Pex14, Rint1, Trdn, Eeig2, Myrip,
Lrrc15, Aff3, Wnk3, Zdhhc3, Pdp2, Ndnf, Grsf1, Dazap1, Col1a1, Sall2, Col19a1, Gtpbp1, Tnfrsf21, Ttpal, Cers6, Epb41l2, Sec14l2, D630045J12Rik, Gspt1, Arhgap6, Mtmr2, Actr2, Mkln1, C18ORF25, Kcnq3,
Gpx8, Fcho2, Shank1, Crtc1, Tbc1d13, Septin7, Epb41l1, Asb13, Rab11b, Slc25a44, Acaa1a, Slc45a3, Rftn1, Atp6v1a, Gtf2a1, Gclm, Tasp1, Gpm6a, Usp46, Tsen34, Slc6a9, Hdac4, Coa5, Erg, Akt3,
Sema4a, Atp8a1, Prrx1, Nsd1, Coro1c, Gata1, Acad11, Gigyf1, Selenoi, Pcdh17, Rnf169, Thsd7b, Pde8a, Fli1, Cyp1b1, Tbcel, Fgd5, Naa30, Eif2b3, Tmem82, Taf1b, Actr8, EPPIN-WFDC6, Evi5, Hmgxb3,
Celf1, Chd5, Nrg1, Kcnc1, Bicd2, Snrnp25, Tff2, Dnal4, Gnai3, Fam50a, Rhbg, Xylt1, Acvr2b, Map3k14, Itch, Add2, Slc48a1, Elk4, Gnptab, CXORF57, Hk2, Mid2, Cyb5b, Col6a6, Fip1l1,
Nmrk1, Rps6kl1, Cbx6, Plekhf1, Igfbp5, Tex2, Zbtb39, Septin10, E2f7, Eif2ak1, Plk2, Sox9, Farp1, Mettl27, Zdhhc22, Rangap1, Spata2, Wasl, Tmppe, Edn1, Rnf26, Entpd3, Mier3, Zfp354a, Tub,
Esf1, Fstl4, Zfhx3, Chml, Zbtb1, Zkscan8, Ets2, Fbxo30, Epb41l4b, Api5, Tenm1, She, KRTAP12-2, Osbpl3, C2ORF74, Slc2a13, Notch2, Psd3, Zfp451, Desi1, Cotl1, Strn4, Mycbp, Zcchc24, Mtcl3,
Ccng2, Kmt2c, Pwwp2a, Rmp64, C6ORF58, Shb, Arhgap30, Far1, Lims2, Tcf7l1, Gnb1l, Cdk18, Wsb2, Tnip2, Cdk13, Scrt2, Wdhd1, Qki, Ephb1, Sdk2, Edar, Rax, Klhdc10, Klf6, Enkur,
Gnaq, Grm1, Cbx5, Pskh1, Prr14l, Zfp143, Polr1a, Cd69, Cobl, Tpcn1, Tmem35a, Tcl1, Numb, Fut7, Fbxo44, Krtap5-4, Bckdhb, Amer1, Kbtbd11, Tamalin, Slc2a3, Unc5b, Plxnb1, Rmi2, Tmem81,
Myh10, Fgf17, Sprn, Alox8, Fzd3, Mcph1, Hgf, Dcaf7, Khdrbs1, St8sia1, Ddx3y, Epha10, Ccdc174, Mettl16, Spred1, Samd12, Foxj3, Nt5c1b, Lpin2, Fxr2, Mapk8ip1, Rcc2, Enc1, Sp100, C1ORF198,
Nkiras2, Esrp1, Lonrf3, Cacna2d1, Cnr1, Trim25, Cab39l, Trim62, Eef1a1, Dlx1, Sp1, Thumpd3, Yif1b, Fam90a1b, Slc17a7, Sgcd, Dync1i1, Tmed2, Scaf11, Cd84, Camta1, Gnao1, Marcks, Dcx, C1ORF141,
Csf1r, Fryl, Nr2c2, Arl8b, Gpr107, Rbbp4, Kctd12, Kcnh1, Hs3st4, Mvb12b, Klhl18, Slc1a3, Pdlim2, Crlf3, Arnt2, Srp72, Htr5a, Nckap5l, Colq, Ash1l, Acvr1c, Dnm2, Krtap10-10, Arrdc4, Kitl,
Tmx3, Synj2bp, Grid2ip, Pld2, Cux1, Alpk3, Snip1, Camk2a, Gosr2, Phlda1, Smad2, Dgki, Suco, KRTAP10-6, Npat, Stmn4, Pacsin1, Scarb2, Phf14, C15ORF38-AP3S2, ZNF397, Soat1, Lhfpl2, Pmfbp1, Maob,
Bgn, Prune1, N4bp1, Olfml2a, Cep170b, Pgrmc1, TMEM155, Adam9, Wnt5a, Ankrd44, Nfia, Mxi1, Ano4, Kdm5a, Sash1, Ablim2, Vps13d, Pcdh20, Rasa2, Glyctk, Ksr2, Cd177, Klf8, Efhc2, Fgf1,
Sf3a1, Pate4, Lhfpl3, Bpgm, Pxdn, Cdc42bpa, Csrp1, Igsf8, Ptpa, Clk4, Irs2, Fbxo46, Kcnma1, Spef2, Pkp2, Ucn, Ipo8, Timp3, Asf1b, Spock2, Enpp4, Srrm4, Cmpk1, Smg1, Hpse2,
Nhlrc2, ALPP, Entpd7, Dmxl1, Krt14, Setd7, Kif21a, C9orf72, Klhl13, Fbln5, Aif1l, Plekhm1, Colgalt2, Polr2l, Cdk17, Gpr158, Mob3b, Map3k11, Cdc42se1, P2ry13, Hook3, Rfxap, C11ORF87, Fbxo10, Sidt1,
Sf3b3, Necap1, Pcgf5, Mrtfb, Slc5a3, Foxi2, Map1lc3b, Lynx1, C17ORF98, Pdk3, POM121C, Map3k2, Hif1an, Lpgat1, Irx6, Slc36a4, Cdk16, St6galnac3, Jrk, Tbc1d22a, Best2, Rtl6, Abi2, Sumf1, Dcp2,
Pgpep1, Fbxl15, Gbp2b, Shisa7, Ube2n, Terb2, Slc46a1, Clmn, Pmepa1, Klf17, Cops8, Slc37a2, Dennd4b, Ddx6, Hsdl1, Rmnd5a, Klhl34, Trp53inp1, Copz2, Wars1, Pomt2, Hmx2, Naaladl2, Dnaja4, Bace2,
Lbp, Mecom, Spns2, Prkar1b, Spata13, Nol3, Ypel5, Rimbp2, Arap1, Ypel1, KIAA0408, Mllt6, Tmem237, Prr15l, Arpc1a, Gem, Vasp, Taok1, Tbl2, Ifng, Ndrg2, Arhgef9, Gm39501, Senp1, Lair1,
Pithd1, Tmem11, Insr, Atp7a, Clasp2, Adar, Cyp19a1, Olfm1, Nktr, Mblac2, Pttg1ip, Rabif, ZNF45, Cd79b, Samd4, Zbtb7c, Gab2, Hcar1, Uimc1, Dag1, Cldn18, Ihh, Pabpc5, Slc25a23, Cstf2t,
KIAA0040, Arsj, Cldn4, Usp36, Ska2, Hmga2, Tent5c, Epb41l5, Prkg2, Rfwd3, Eif5, Atcay, Ccdc97, Kcnu1, Tulp4, Nrk, Tmprss6, Arl4a, Bcar3, Gmeb1, Abat, Snx30, Taf5l, Gmnc, Camk2b,
Relch, Luzp2, Mark4, Cadm4, Ferry3, Fzd9, Nln, Adarb1, Arhgef18, Polr3g, Nup58, Gabbr2, Thbd, Ehd1, Mbd1, Tmem154, Dmrt1, Hmgn2, Plppr2, Marf1, Rnf44, Actr1a, Gria4, Npas3, Sobp,
Hs6st1, Napepld, Klhdc7a, Htra3, Fjx1, Trim67, Slc4a1, Prelid2, Arel1, Prdm11, Uggt1, 6430548M08Rik, Smad5, Sfrp1, Tfap2b, Acp2, Tspan2, Fiz1, Ppara, Strn, Pard3b, Elavl1, Csk, Klf11, Caap1,
Sestd1, Esyt1, Ppil2, Mrpl42, Zfp57, Mrpl17, Gdf6, Sar1b, Hapln4, Hdx, Akap11, Scn8a, Rap1b, Iqgap3, Ttc23, C3ORF18, Kcnt2, Rxra, Lrrcc1, Cd93, Ets1, Mat1a, Rtn4, Pkn2, Arhgef7,
Eef2k, Srgap3, Tomm34, Flrt2, Zfp740, Fuz, Pura, Fhip2a, Btf3l4, Mcur1, Pak6, Cntnap2, Kdelr2, Gprasp3, Foxj1, Sox6, Atf7, Rps24, Ermap, Cysltr2, C15ORF52, Zfp24, Duox2, Sh3pxd2b, Ccnd2,
Col5a3, Ptpn9, Gas7, Cnot6l, Vwa1, Jakmip3, Cyb5r3, Klhl15, Col8a2, F2rl2, Usp21, Rgs7bp, Adipor2, Mctp2, Cdk2, ZNF395, Hoxd13, Kremen1, Jazf1, Rnf224, Eya3, Ttc13, Ric3, Pou2f1, FAM133A,
Krtap13-1, Dock8, Polr2a, Elf4, Mtmr9, Col4a3, Larp4, Nabp1, Kdm2a, N4bp2l2, Arl11, Tmem125, Cdca7l, Klhl3, Ciao1, Ntsr2, Ankrd52, Fndc5, Atp2b1, Dck, Col7a1, Adam22, Gpr173, Hps5, Map4,
Prima1, Tshz2, Tppp, Rbbp9, TPD52L3, Wnt4, Dlgap4, Mbnl3, Stx11, Zfyve26, Jade2, Fbn1, Otub1, Adcy2, Casp2, Cnga1, Ap3s2, Dnai2, Cerk, Ptbp3, Naa15, Dab2, Atpaf2, Sdhd, Sphk2,
Sgsm1, Trim9, Zdhhc23, Trps1, Ablim3, Abcb8, Tll1, Stat3, Zc3h4, Gabrb2, Sdc1, AW554918, Rlim, Fam124a, Eif2s1, Zfp346, Sh3pxd2a, Rtl9, Specc1, Zfp14, Atxn1l, Kalrn, A1cf, Tent5b, Ptprn,
Scgn, Hspa12a, C7ORF49, Cdk5r1, Tubb1, Mfge8, C1ORF21, Parp12, ZNF234, Cdk12, Hexa, Phf2, Nav2, Klhl14, Tafa2, Trappc11, Rag1, Hbs1l, Nceh1, Nacc2, Slx4, Sgcb, Timcc, Emcn, Rbm33,
Kansl3, Psma5, Tgm3, Pias3, Ube3b, Ccdc169, Dusp1, Btla, Msln, Dhx32, Ddx19a, Zfp618, Slco5a1, Lonrf2, Irak2, Dusp4, Unc5d, Steap2, Borcs7, Mki67, Slco3a1, Igf2bp1, Cldn19, Ppp1r3c, Arrdc3,
C5ORF30, Ttn, Bbs12, CNTD2, Cnksr3, Nudt12, Emid1, Zc3h12b, Sntb1, Ttc9, Cd55, Zic5, Kcns2, Dcaf8, Slc1a2, C10ORF90, Yipf4, Tnrc6b, Slc2a4, Lep, Uck2, ISY1-RAB43, Slc4a4, Kl, Fam193b,
Nploc4, Pou2f3, Rnf185, Ctnnbip1, Nin, Prpf38a, Gjc1, Ccdc6, Rarg, Meis2, Pitpnm3, Mapk8ip3, Srbd1, Fam216b, Smad1, Fbn2, Ammecr1l, Baz1a, Brd3, Tnfsf13b, Clcn5, Cd2ap, Mrpl49, Slc35e2, Ywhag,
Tmem181a, Fam219a, Epg5, Usp27x, Lrrn1, Baiap3, Col11a1, Naa40, Snca, Bbx, Fut9, Il31ra, Rbm22, Neurl1b, Kpna3, Ldlrad4, Zfp704, Zscan26, Tspan3, Mthfr, Dnajc16, Ccdc62, Rabl3, Fen1, Bmp4,
Rybp, Ppp6c, Mex3a, Musk, Trim32, Sema4g, Hic1, Adgrg1, Hmgb1, Bdh1, Pgr, Dnal1, Pkhd1, Hoxb1, Tbr1, Gfod1, Thsd4, Ube2e1, Tor3a, Vma21, Trim58, Lrrtm3, Slit2, Arhgap11a, Spc24,
Slc32a1, Wasf2, Dusp6, Dstn, HLA-DQA2, Arb2a, Jun, Lcorl, Tox, Dync1li2, Limk1, Mat2b, Bend4, Dusp7, Flt1, Mgat5b, Slc40a1, Hax1, RNASE7, Syn3, B3glct, Ss18l1, Mapt, Erc1, Shroom3,
Hira, Itih5, Dnm3, Atp6v1g1, Neurl1a, Il17b, Fktn, Mkrn3, C17ORF100, Snrk, Nherf1, Kcnk4, Capn2, Fhod3, Phactr1, Zfp365, Zpr1, SLC35E2B, RPL36A-HNRNPH2, Rpl36a, Grin3a, Gse1, Pde4d, Prrt2, Ifnlr1, Paqr8,
Retreg3, Chd7, Rabgef1, Prr12, Cemip2, Celsr2, Rbbp5, CTAGE1, Gdf11, Nudcd3, Robo1, Usp13, Psmd8, Nudt3, Insm1, Ninj1, Polr3h, Arhgap32, Emc1, Ccdc141, Trappc6b, Bcas1, Vgll2, Rubcn, Msmo1,
Fndc3a, Xpr1, Ankrd13c, C6ORF120, Pip4k2b, Cmya5, Txlna, Txndc9, Ms4a15, Bmpr2, Atxn7l1, Hoxa2, Angpt2, Pcdh15, Klhl30, Tfdp2, Dus4l, Nsdhl, Otud5, Kctd16, Dock9, Sgsm2, Cnot4, Slc8a1, Ift80,
Erbb4, Fgf23, Metap2, Pabir1, Ap3m2, HLA-DQA1, Mturn, Hsd17b13, C21ORF62, Opalin, Phf8, Lrrn2, Mxd3, Spin1, Mal, Srpra, Samd13, Mafb, Pou4f1, Abhd6, Tor1aip2, Kncn, Cadps2, Cldn5, Ctsd,
Ywhaz, Dpyd, Nodal, Bpnt2, Csnk1g1, Apln, C2cd2, Cbl, Gle1, Btbd3, Cables2, Zranb1, Gpm6b, Krtap1-5, Ebpl, Adamts5, Olfml2b, C5ORF56, G2e3, Ube2h, Smcr8, Rrp15, Psd2, Ikzf4, Hephl1,
Sh3tc2, Kctd17, Pnpla6, Pom121, Syvn1, Prss8, Tktl2, ZNF248, Satb2, Pnma2, Arhgap19, Mxd1, Pygo2, Adcy10, Ddah1, C15ORF32, Ubl3, Tmem132d, Zfp217, Tcf7l2, St6gal2, Ppargc1b, Mtss1, Atp1b1, Cd28,
Ptprn2, Hpcal1, Ndc1, Sptssa, Alppl2, Kcnab2, Scara5, Lsm1, Dner, Pten, Mylk4, Fam222a, Slc12a9, Stc1, Strbp, Kat2b, Gpr3, Smim15, Utp15, Pik3ap1, Fam13a, Pde7a, Pdlim5, Eif4b, Atp8b3,
Sdf4, Ankrd34b, Ralgapa2, Scp2, Npr3, Ints6, Malt1, Klhl7, Rims1, Foxo4, Scn3b, Or13a1, Slc26a4, Dock3, Cep44, Rbms1, Cipc, Pals1, Dio3, Rps6ka6, Crkl, Pcsk1, Mlec, Hyal3, C5ORF63,
Socs6, Crebrf, Pcyt1b, Rbmxl2, C10ORF76, Ptges, Pbx2, Ppp3cb, Traf5, CXORF36, Enah, Gabrd, Gsg1l, Zfp507, Ddhd1, Ska3, Tmem109, Rhobtb1, Gpr26, Cpsf2, Phip, Eid2, Gask1b, Vps37a, Pik3r3,
Papola, Odad2, Asb1, Atg9a, Tmem167b, Arhgap29, Ralgapa1, Dtna, Ski, Svop, Golph3l, Helz, Efna3, Kdm5d, Rprd1b, Sv2b, Rab11fip5, Gsk3b, Adarb2, Casp14, Pgam1, RPS10-NUDT3, Coa8, Spata18, Med14,
Cxadr, Col1a2, Dach2, Zc3h12c, Atp10d, Col4a5, Tmpo, Sertad1, Rbm4, Naa50, Lcor, Sema5b, Mb21d2, Tmem201, Esyt2, BCAS4, Lratd1, Srcin1, Septin8, Zfp326, Adcyap1r1, Fam167a, Nes, Csnk1g3, Zfp654,
Pole3, Dusp2, Polr3f, Sstr3, Cbarp, Hivep1, Etnk2, Crtap, Psmd1, Cdx1, Ppp1r9a, Riok2, Tspan32, Prrc2a, Elovl6, Hcfc1, Mylk, C11ORF24, Eaf1, Rptn, Xkr6, Klhl42, Slco2b1, Pkia, Ldaf1,
Srsf10, Polm, Smc1b, Elfn2, Rnaseh2c, St8sia5, Sp6, Opa1, Cd72, Fhip2b, Cdk2ap2, Nfib, Map3k13, Kpna1, Nipal3, Rap1a, Itga10, Fam117b, Zfp46, Nlrc5, Kcns1, Heatr5a, Ece1, Fras1, Sgip1,
Upk1a, Bik, Nfix, Ric1, Gpr83, Dnajc30, Septin5, Rbm14, Sfswap, Ogdh, Faxc, Htra2, Cpxm2, Trim13, Baiap2, Abhd2, Jade1, F8, Rnf11, Prkd3, DCAF16, Alad, Gjb6, Fam117a, Pogz,
Tor1b, Zbtb5, Gfra1, Vapb, Shc3, Hoxa10, Opn3, Ssr3, Aff4, Cds1, Taf9b, Lsp1, Ca12, Cpped1, Glce, Il33, Unc119, Ca7, Chst8, Ap2b1, Plekhh2, Gabrp, Cops6, Fyb1, Ipo9,
Sh2d4b, Them5, Ptbp1, Aldh18a1, Slc30a2, Paqr3, Smco3, Saxo6, Kif3b, Map1b, Cbll1, Dnmt3a, Ing5, Sema5a, Matr3, Grap, Ube2m, Krcc1, Dclk1, Unc5c, Ift20, Cmip, Tmcc3, Hdac8, Xpo4,
Lrrc55, Itpripl2, C1ORF87, Grem1, Fbxl19, Srgap2, Prkcsh, Mecp2, Lgr6, Cand1, Magec2, Sec22c, Marchf1, Epn2, Csrnp3, Iqsec3, Mmp24, Runx1, Timm10b, Ppip5k2, Alx4, Mbip, Adnp, Ppp1r3g, Pfkfb4,
Tspan12, Tnfaip1, Sp4, Zmat2, Csnk2a2, Ripk3, Rgs6, Rcn1, Ptprt, Nfam1, Ndst3, Slc31a1, Porcn, Scube2, Rbmx2, Kdm4d, Thap7, Coch, Zbed4, Strada, Dlg5, Slc30a6, Pmp22, Tex22, Slc36a2,
Fblim1, Cldn16, Nts, Ralgps1, KIAA1324, Tsnax, Synpo, KIAA1522, Xpo6, Tead1, Ric8b, Camk2g, Hsd17b11, Eya1, Spint2, Srek1ip1, Lancl2, Plpp5, Slc7a2, Slc7a3, Ppp1r16b, Plekhm3, Negr1, Akap6, Aqp7, Ikbkb,
Eloa, Slco1c1, C6ORF106, Ampd2, Tab3, Sftpa1, Ppat, Commd9, Sptb, Lamp2, Tbc1d16, Ptpn4, C1ORF115, Basp1, Gpd2, Mcfd2, Actr1b, Ascl4, Zc3h14, Ccdc3, Ubqlnl, Bcl2l2, Zfp146, Ptp4a2, Pik3r1,
Gss, Il2rb, Wnt3a, Nt5e, Pea15a, Gal3st3, Rsad2, Trpm1, Mr1, Aph1b, Ntrk2, Gbp3, Prss46, Trmt10b, Syne2, Kirrel3, Fbxo41, Trim26, Efr3b, Ntrk3, Ppp1r3b, C1qtnf7, Nt5dc1, Npw, Itprip,
Pappa, Ptpn14, Nfasc, Mrgprx2, Synj2, Palld, Kcnj14, Gpr52, Cfl1, Sox21, Islr2, Rab43, Tmem117, Ablim1, Plin1, Zfp516, Stum, Slc30a7, Triqk, Suds3, Sst, Npm1, Ncam2, Tysnd1, Alkbh1,
Kcnj6, Lpar5, Dtx1, Drd2, Jup, Trib1, Nrp1, Arl13b, Prdx5, Pja2, Rnf111, Fnip2, Il1rn, C1ORF210, Slc39a8, Sorl1, Nom1, C22ORF39, Mboat7, Xkr7, Srsf6, Lsmem2, Zcchc2, Fbrs, Hnrnph2,
Ascc3, Rassf3, Pax7, Arl15, Coq9, Scn1a, Gpr88, Prkaa2, Entpd1, Myocd, Cramp1, Sim2, Gnb4, Tpd52, Htt, Cldn1, Txndc16, Spink5, Cry2, Fxn, Arhgap26, Rgmb, Map7d2, Vac14, Tmem229a,
Tob2, Ptpn7, Nell2, C6ORF62, Mief1, Celsr1, Cog3, Sytl4, Tmem106b, Bet1l, Myo5a, Sgtb, Dek, Epha4, Rbm12, Lancl3, Necab3, Dennd5b, Sptlc2, Tpm3, Scai, CCL13, Ark2c, Trarg1, Extl1,
Ddx3x, Etnk1, Kcnq1, Tspan14, Ppp1r13b, Ak4, Clstn1, Lztfl1, Rasa1, Ppil6, Ralgds, Psapl1, Acap2, Apoa5, Tspan11, Timp4, Smim12, Tapt1, Hnrnpu, Atg2b, Ldlr, Ptafr, Mical3, Efnb3, Epb41l3,
Zfp382, Ppm1h, Spock1, Ireb2, C9ORF24, Uchl5, Rnf150, Swt1, Ctnnd1, Zbtb47, Furin, Rbms3, Surf4, Cx3cr1, Cep57l1
